Organism: Homo sapiens
Source: Harmonizome dataset GeneRIF Biological Term Annotations
Set type: biological term
Association: gene-biological term associations from literature-supported statements describing functions of genes
Measurement: association by literature curation

Genes (261):
ABCD1 ADAMTS5 ADCY7 AGO2 AGTR1 AGTR2 AICDA ALB AMBP ANAPC5 AP3D1 APC APOB APOBEC3F APOBEC3G APP AQP2 AQP4 ARHGEF12 ATM ATP5F1A B2M BAG1 BCL2 BCL2L11
BMP4 BMPR1B BTN3A1 BYSL C3 C5 CA9 CACNA1A CAPN3 CASR CAT CCDC78 CD9 CDH1 CDH23 CDKN1A CDKN1B CEACAM5 CEACAM6 CELF1 CFHR4 CFHR5 CFTR CHRM3 CHRM5
CLINT1 CNBP CREBBP CSDE1 CSF2 CSK CX3CR1 CYGB CYP1A1 DDX5 DENND5A DICER1 DKC1 DMD DROSHA DYSF EDNRA EDNRB EGFR EIF2AK2 EIF2S1 EIF3A EIF3C EIF4G2 EIF5B
ENPP2 ERAP1 ERBB2 ERBB4 ESR1 ESR2 ESRRB FFAR1 FFAR3 FGF1 FGF2 FLT1 FLT3 FTH1 GAP43 GAPDH GATA1 GGCX GJA1 GJB2 GLI3 GSDMB GUCY1B2 H1-1 H1-2
H1-3 H1-5 HBE1 HGS HLA-B HMOX1 HNRNPA1 HNRNPC HNRNPD HNRNPDL HNRNPL HOXA1 HOXA10 HOXD9 HPRT1 HSP90AA1 HSPA1A HSPB1 HTR1B HTR2A ICAM1 IFIH1 IFITM3 IFNB1 IGF1R
IGF2 IGH IL24 IL2RA IL3 IL6 ILF2 INSR IRF2 ITGA2 ITGA5 ITGAM ITGB1 JUN KDR KHDRBS1 KRAS LCN1 LDB3 LEF1 LGALS1 LHX3 LUZP6 LYN MAPK3
MAPK6 MASP1 MC1R MCL1 MCOLN1 MDC1 MED25 MIR122 MIR155 MIR221 MIR222 MIR223 MKNK1 MMP12 MMP2 MMP3 MMP9 MRC2 MTCH1 MTHFR MTOR MTPN MTR MUC1 MYC
MYH9 NANOG NDC80 NF1 NFE2L2 NKRF NOS3 NOTCH1 NOX4 NPM1 ODC1 ORAI1 OXTR PABPC1 PALS1 PARD6A PARP1 PDCD4 PDPN PIM1 PINK1 PLAU PLAUR PLD1 PLG
PMP2 POLL POR POU5F1 PREP PRKCA PRKCE PRKN PSAP PTK2B PTPN1 QSOX1 RACK1 RHD RHOA RNF146 ROCK2 RPA2 RPAIN RUNX1 RYR1 SERPINE1 SGCE SHMT1 SLC6A1
SNAI1 SNRPA SREBF1 SRPK1 SRSF3 SSB STAT5A STIM1 TAX1BP3 TEK TFDP2 TGFB1 TGFBR1 TGFBR2 TIMP1 TLR4 TOMM70 TP53 TP63 TP73 TPH2 TRAF1 TRPC1 TRPM2 TRPM7
TSG101 USH1C VDR VEGFA VHL WWC1 XIAP XRCC5 XRCC6 ZAP70 ZEB1

Gene set: internal
